Gene list: Costello syndrome
Species: Homo sapiens
Database: Enrichr library Rare Diseases GeneRIF ARCHS4 Predictions
Set type: genes associated with a disease
Resource: https://www.ncbi.nlm.nih.gov/gene/about-generif

Genes (200):
ABCC1, ACIN1, ACTR2, ADAR, AFF4, AHNAK, AKT1, ANKRD52, ANO6, AP2B1, APH1A, ARAP1, ARFGEF2, ARHGAP31, ARHGAP35, ARHGEF11, ARHGEF2, ASXL1, ATP11B, ATP13A3, ATXN1L, ATXN2L, ATXN7L3, B4GALT5, BAG6,
BAZ2A, BLTP2, CARM1, CCAR2, CDC42BPB, CDC50A, CHMP4B, CHPF2, CHST15, CIC, CLTC, CMTR1, CNOT1, CPSF7, DDX17, DENND5A, DHX38, DIAPH1, DNAJC5, DNM2, DYNC1H1, EHBP1L1, EIF4G1, ELF4, ESYT2,
FAM120A, FAM168B, FBRS, FLII, FLNA, FURIN, GAK, GANAB, GATAD2A, GBF1, GCN1, GLYR1, GNAI2, GNB1, GPR107, GRINA, HDLBP, HIRA, HIVEP2, HNRNPL, HNRNPUL1, HNRNPUL2, HTT, HUWE1, IGF2R,
ILRUN, INPPL1, IPO7, IQGAP1, ISY1-RAB43, KDM2A, KDM3B, KDM5C, KHNYN, KHSRP, KLF13, LAMP1, LASP1, LRRC59, MAFG, MAPK1, MAPKAPK2, MCM3AP, MED13, MED13L, MGAT1, MGAT5, MINK1, MOGS, MPRIP,
MSN, MTPN, MYH9, MYO9B, N4BP1, NACC1, NCOR2, NDST1, NFE2L1, NOP9, NOTCH2, NUFIP2, NUP153, NUP98, OGFR, OGFRL1, PACSIN2, PATL1, PBX2, PCNX1, PHRF1, PI4KA, PICALM, PIEZO1, PLCG1,
PLEKHM2, PNPLA6, POLR2A, POM121, PPP1R9B, PPP3R1, PPP6R1, PRPF8, PRRC2A, PRRC2B, PTPRJ, PURB, RAB35, RAD23B, RALGAPB, RAPGEF1, RCOR1, RNF169, SBF1, SBNO2, SCAF1, SEC16A, SEC61A1, SENP3, SEPTIN9,
SF1, SH3BP5L, SIRPA, SKI, SLC6A6, SMCR8, SMG5, SP1, SPTAN1, SRCAP, SRRM2, STK40, STRN, SUPT6H, SZRD1, TAOK2, TATDN2, TBC1D2B, TCF20, TFE3, TGOLN2, TLN1, TMEM127, TMEM63B, TNIP1,
TRAPPC10, TRIM25, TRIP12, TRRAP, U2AF2, UBE3C, UBP1, UBQLN1, UBR4, UPF1, USP12, USP19, USP24, VASP, WDR1, WDR26, WDR82, WNK1, XPO6, ZC3H7B, ZDHHC20, ZDHHC5, ZFP91, ZNF592, ZNF710
